ZNF485 (zinc finger protein 485)
Homo sapiens, ChEA3 tissue library, retina

Content: genes co-expressed with the factor in samples of this tissue

Co-expressed genes (300):
CLDN18, EBLN2, FCF1P5, RP5-916O11.3, FAM186B, ANKRD61, RP4-814D15.1, CLDN20, RP11-573M3.3, FAM217A, PRELID1P3, TAS2R50, RIMKLBP2, RP11-568G11.4, HNRNPRP1, RP11-506H20.2, C1GALT1P1, AC007256.5, RP11-508N12.3, RP11-474L11.5, ZNF786, RP11-631M21.7, SRP72P2, GJD4, TAS2R63P,
TAS2R19, KRR1P1, TAS2R46, RP11-673D15.8, TAS2R18P, TAS2R20, TAS2R15P, SETP10, RP11-723O4.6, ABT1P1, RP11-210N13.1, CRYZP1, PKD2L2, DUSP28, RP11-378J18.6, AURKAP1, AC005042.2, RPL12P31, PTCD3, AC064850.4, RP11-87O11.1, RP11-216N14.7, DEPDC4, AKR7A2P1, DDX18P5,
RBM22P4, RP11-114M5.1, RP11-52I18.1, RNF138P1, CHCHD4P5, KRT18P63, TAS2R13, CSNK2A3, CDCA4P1, RP11-504G3.4, ETF1P2, RP1-39G22.4, POGLUT2P1, TAS2R31, RP11-271C24.3, MISFA, OSTCP8, RP11-484D2.3, MKRN2OS, BRD7P4, GGNBP1, TAS2R12P, RP11-384B12.3, PP2D1, VDAC1P7,
AC073410.1, EMC3-AS1, AC073052.1, HAUS1P3, DUTP7, RP5-966M1.7, RP11-317B17.4, AC090945.1, RP3-509L4.3, RP11-797J4.1, AP004290.1, RP11-430C7.2, RP11-956A19.1, EGLN3P1, TAS2R30, FABP7P1, DEUP1, AC006042.8, RP11-608O8.2, RP11-188C12.2, CCDC138, RP11-18B3.2, RP11-30L15.4, ANGPTL3, SPDYA,
MSS51, RP11-532F6.2, RP11-576C12.1, OSBPL9P4, RP11-445J14.1, TATDN2P2, PNPT1P1, RP11-367O10.1, RP11-801G16.2, AP004289.2, RP11-313C15.2, ZNF695, RP11-340I6.6, MAPK6P3, DDX50P1, PHB1P4, GVQW1, ENPP7P4, RP11-477E3.2, DUTP1, PRMT1P1, AC003989.3, LDHAL6FP, PPAT, RP11-351O1.4,
LDHAL6A, RP1-179N16.3, RP11-613F22.6, RPS2P41, COQ10BP2, RP11-345I18.4, ZNF239, RP11-491H9.4, GPR52, ZNF107, AC018463.4, RP11-627K11.3, RP11-99A14.1, ZBTB8OSP1, RP11-39E3.5, RP11-39E3.4, ZNF852, RP11-673D15.7, NUDT19P4, HMGN1P12, CFAP206, NRBF2P5, PRDX2P3, RP11-820K3.2, EEF1A1P32,
RP11-815J4.6, RP11-381E24.1, RP11-293A21.2, AC011290.5, RP11-974F13.5, RP11-337A23.5, HUS1, RP11-586E1.1, LRRC19, TXNP6, PIGFP2, RP11-439E19.6, RP11-2H8.4, RP11-526K21.2, SMARCE1P1, RP11-397P13.6, PROX2, RP3-476K8.4, RP11-384B12.2, AC083875.2, TAS2R14, RP11-392O18.2, RP11-160A9.3, ELOCP19, RP11-345P4.6,
FDXACB1, LRRC70, SKP2, RP11-476C8.2, AC003989.4, PTP4A2P2, RP4-595K12.1, EDDM3CP, DCLRE1C, MTND4P15, TAF9BP1, SUMO4, EXOSC3, AP004289.1, RP11-568G11.5, RPL39P26, RP11-526D8.11, RP4-814D15.2, MTCO1P15, GUSBP3, CTD-2339M3.1, RP11-312B8.2, RP11-820K3.4, HSPD1P11, TAS2R64P,
TIMM23B, RP11-290L1.4, C10orf105, RP11-263K4.1, OSBPL9P5, KRT8P29, RP11-500K19.2, RP11-173G21.1, MTCO3P15, RPL23AP17, MTATP6P15, RP4-800M22.4, PDSS1P1, RP3-415N12.1, SETP5, SPDYE9, RP11-209D20.2, ZRANB3, PRH2, RP11-662B19.1, RP4-728D4.3, RP11-767N6.2, RP11-207F8.1, EFCAB10, PFN1P8,
RP11-477L16.2, MTCO2P15, AC002429.4, RPL35AP23, RP11-351O1.3, ALKBH8, CTD-2083E4.5, RP11-491H9.3, AC008810.1, AL135745.1, DYNLT2, ZNF696, MTRF1, BPHL, ITPRIPL1, SUMO2P16, HSPA8P3, RPSAP16, KNOP1P2, FSAF1, PSMG4, RP4-633I8.3, POU5F1P4, CTD-2381F24.1, RP11-119H12.4,
HINT1P2, AC074338.4, ZC3HAV1L, PFN1P2, FAM9C, SPATA1, SUV39H2, AC012358.4, PHOSPHO2, COLEC11, PCDHA9, RP11-677N16.1, RP11-21M7.2, RBBP4P2, RP11-162G10.1, RPL7AP2, EIF1P1, RP11-503N18.5, TUBA3D, RP3-425C14.6, CCNL2P1, HMGN1P15, RP11-746P2.3, KRT18P31, RPL7P7,
RP4-591B8.2, COL10A1, RP11-278C7.1, RP11-72B4.2, AC140076.1, RP4-566D2.1, IFT56, ZNF602P, TNPO1P1, PRORSD1P, RAD17P2, RPS7P15, ACMSD, VDAC2P2, RP11-631M6.3, CTD-2248H3.1, AC011406.2, RP11-529H22.1, RP11-456P18.2, TFF2, RP11-406H23.5, ZNF670, PPIHP1, RP11-380G5.3, FCF1P7
